Organism: Caenorhabditis elegans
Source: WormEnrichr library Coexpression Predicted GO Biological Process 2018
Set type: genes predicted for the term from their co-expression with genes already linked to it

Genes (199):
AC3.5, R09F10.1, flr-1, Y4C6B.2, aagr-2, glna-2, cyp-34A8, fozi-1, slc-17.4, avr-15, tdo-2, hrg-7, aqp-7, pept-3, nspg-6, acy-4, C04E12.4, nkb-3, klf-1, F09G2.1, strt-10, nhr-80, bar-1, Y32F6B.1, pgp-10,
pmt-2, pod-2, inx-16, T16G12.1, C31H5.6, pbo-4, kin-30, smp-2, R07E3.1, ctsa-3.1, hacl-1, R08F11.1, Y70G10A.3, zipt-2.1, tmem-135, cdr-2, got-1.2, amt-4, adt-2, fbp-1, nhx-2, bli-3, cyp-34A5, prk-1, sulp-7,
daf-12, C01B10.3, Y38F2AR.12, mlt-7, itr-1, fut-8, gon-2, pcp-3, srp-6, pyk-2, slc-9B.2, cnnm-2, dhp-1, oatr-1, mans-2, csq-1, mrp-3, catp-3, gta-1, gpa-12, C45E5.1, cyp-33E2, haf-4, ncr-1, Y32F6A.5,
oct-1, apy-1, mca-2, cpz-2, gba-1, pgp-3, C14H10.3, txt-11, nep-2, dpyd-1, dhcr-24, K08D8.5, him-4, mrp-1, kin-16, nhx-3, haf-9, ttm-2, ctsa-1.1, ldp-1, dpy-31, cyp-33E1, ace-2, Y32F6A.4, trak-1,
elo-5, ech-5, kcc-2, mgl-2, mlk-1, gtl-1, gpd-3, pgp-11, ctsa-2, cyp-33C7, abhd-3.2, sma-4, Y47G6A.5, acox-1.4, gpd-2, F32H5.1, amt-1, vha-6, asp-5, B0395.3, srdh-1, gcp-2.1, fshr-1, pgp-12, asp-2,
sesn-1, snf-3, plc-1, glna-1, abt-4, acl-7, cyp-33C9, pde-4, slc-36.2, acly-1, acs-1, K07E3.4, gob-1, epg-5, spl-3, rhr-1, K02F3.2, lin-18, C26B9.5, Y7A5A.1, R02F2.8, nhx-4, coq-1, gcy-28, Y105C5A.24,
kmo-1, spl-1, pcp-1, C04E12.5, unc-22, Y16B4A.2, slo-2, C17B7.5, aagr-1, F56F10.1, sma-10, kynu-1, F19C7.4, pah-1, msi-1, catp-7, F11F1.1, fat-5, grd-3, B0303.11, pcp-4, vha-5, R07E3.4, bas-1, cbl-1,
kcc-1, F35F10.1, sulp-8, gon-1, aex-1, F35C8.5, sptl-1, prdh-1, sulp-2, ceh-18, col-42, elo-6, ctsa-1.2, twk-34, pck-2, vha-20, lgc-32, vglu-3, slc-17.6, gas-1, zipt-2.2, haao-1, K12H4.7, pcp-2

Gene set: protein deglycosylation (GO:0006517)
